DGIdb Drug Targets 2026
Organism: Homo sapiens
Source: Harmonizome
Sets of proteins targeted by drugs by data aggregation

DROTAVERIN: PDE4C, PDE4A, PDE4B, PDE4D
ZOLANTIDINE: MTOR, CYP2D6, CYP3A4
NPS-2143: CASR
CRA1000: CRHR1
FUTUXIMAB/MODOTUXIMAB MIXTURE: NRAS, EGFR, BRAF
ML130: NOD1, NOD2
CHEMBL:CHEMBL8328: ALOX15
CORALYNE: HSD17B10, CYP3A4
[3H]RAUWOLSCINE: ADRA2B, ADRA2A, HTR2B, ADRA2C
BIIB-022: IGF1R
PENDIMETHALIN: NFE2L2
  A member of the class of substituted anilines that is N-(pentan-3-yl)aniline bearing two additional nitro substituents at positions 2 and 6 as well as two methyl substituents at positions 3 and 4. A herbicide used to control most annual grasses and many annual broad-leaved weeds. (Chemical Entities of Biological Interest Ontology, CHEBI_83569)
XANTHOHUMOL: MAPK13, MAPK12, MAPK11, MAPK3, MAPK14, MAPK1
  A member of the class of chalcones that is trans-chalcone substituted by hydroxy groups at positions 4, 2' and 4', a methoxy group at position 6' and a prenyl group at position 3'. Isolated from Humulus lupulus, it induces apoptosis in human malignant glioblastoma cells. (Chemical Entities of Biological Interest Ontology, CHEBI_66331)
NECROSTATIN-1: IDO1, RIPK1, SMN2, SMN1, CYP3A4
ABSCISIC ACID: LANCL2, TAS2R4, NFE2L2
BENZIDINE: RACGAP1
  A biphenyl that has formula C12H12N2. (Chemical Entities of Biological Interest Ontology, CHEBI_80495)
H2L5186303: LPAR2, LPAR3
TOCOTRIENOLS: HMGCR
Z-DEVD-FMK: CASP3
ANCITABINE HYDROCHLORIDE: NFE2L2
TOLPERISONE HYDROCHLORIDE: NFE2L2
ZOTAROLIMUS: FKBP1A, MTOR
ERLOTINIB HYDROCHLORIDE: PTPRF, BIRC5, ABCG2, EGFR, CYP2D6
GW7845: PPARG
TEZOSENTAN: EDNRB, EDNRA
ERUCIN: TRPA1
SURONACRINE MALEATE: ACHE, SLC6A2
CETILISTAT: LIPF, PNLIP
ML148: HPGD
ATRASENTAN: EDNRA, EDNRB, SLCO1B1
QUINOXYFEN: RXRA, NFE2L2
  A member of the class of quinolines carrying two chloro substituents at positions 5 and 7 together with a 4-fluorophenoxy substituent at position 4. A fungicide used mainly to control powdery mildew in cereals. (Chemical Entities of Biological Interest Ontology, CHEBI_82040)
